Organism: Homo sapiens
Source: DisGeNET, all sources
Class: Anatomical Abnormality

Score 0.1 to 0.3 (23):
- ARVCF (ARVCF delta catenin family member)
- COMT (catechol-O-methyltransferase)
- DKC1 (dyskerin pseudouridine synthase 1)
- GP1BB (glycoprotein Ib platelet subunit beta)
- HSPG2 (heparan sulfate proteoglycan 2)
- PARN (poly(A)-specific ribonuclease)
- RREB1 (ras responsive element binding protein 1)
- SOX9 (SRY-box transcription factor 9)
- TBX1 (T-box transcription factor 1)
- TERC (telomerase RNA component)
- TERT (telomerase reverse transcriptase)
- HIRA (histone cell cycle regulator)
- UFD1 (ubiquitin recognition factor in ER associated degradation 1)
- PABPN1 (poly(A) binding protein nuclear 1)
- SEC24C (SEC24 homolog C, COPII component)
- TINF2 (TERF1 interacting nuclear factor 2)
- RTEL1 (regulator of telomere elongation helicase 1)
- WRAP53 (WD repeat containing antisense to TP53)
- NOP10 (NOP10 ribonucleoprotein)
- NHP2 (NHP2 ribonucleoprotein)
- USB1 (U6 snRNA biogenesis phosphodiesterase 1)
- CTC1 (CST telomere replication complex component 1)
- JMJD1C (jumonji domain containing 1C)

Disease: Abnormality of the pharynx
UMLS: C4025838
